positive regulation of stem cell differentiation (GO:2000738)
Danio rerio, FishEnrichr library GO Biological Process GeneRIF

Set type: genes linked to the term through PubMed papers that mention both

Genes (10):
sox6, raf1a, hoxb4a, nfixa, gsc, six1b, ptk7b, 192346, septin7b, cdk10
